# embryonic retina morphogenesis in camera-type eye

Organism: Danio rerio
Source: Gene Ontology annotations
Aspect: biological process
Evidence codes: IGI genetic interaction; IMP mutant phenotype; ISS sequence or structural similarity

The process in which the anatomical structure of the retina is generated and organized in a camera-type eye during the embryonic life stage.

Genes annotated directly (16):
- lhx1a (LIM homeobox 1a): involved in, ISS
- cdh2 (cadherin 2, type 1, N-cadherin (neuronal)): acts upstream of or within, IMP PMID:20362667
- reep6 (receptor accessory protein 6): involved in, IMP PMID:24691551
- sfrp1a (secreted frizzled-related protein 1a): acts upstream of or within, IGI with sfrp5 PMID:24457098
- meis1b (Meis homeobox 1 b): acts upstream of or within, IMP PMID:17634100; IMP PMID:20809932
- gdf6a (growth differentiation factor 6a): acts upstream of or within, IMP PMID:17634100; IMP PMID:19164594
- egr1 (early growth response 1): acts upstream of or within, IMP PMID:23405257
- pbx2 (pre-B-cell leukemia homeobox 2): acts upstream of or within, IGI with ZFIN:ZDB-GENO-071026-2, ZFIN:ZDB-MRPHLNO-070529-1, ZFIN:ZDB-MRPHLNO-070529-3 PMID:17634100
- atp6v0e1 (ATPase H+ transporting V0 subunit e1): acts upstream of or within, IMP PMID:28900183; IMP PMID:29048427
- fgf3 (fibroblast growth factor 3): acts upstream of or within, IGI with ZFIN:ZDB-GENO-070430-6, ZFIN:ZDB-MRPHLNO-050818-6 PMID:19823566
- pals1a (protein associated with LIN7 1, MAGUK p55 family member a): acts upstream of or within, IMP PMID:18058913; IMP PMID:19074041; IMP PMID:20362667
- fgf8a (fibroblast growth factor 8a): acts upstream of or within, IGI with ZFIN:ZDB-GENO-070430-6, ZFIN:ZDB-MRPHLNO-050818-6 PMID:19823566
- cdk5r1b (cyclin dependent kinase 5, regulatory subunit 1b (p35)): acts upstream of or within, IGI with ZFIN:ZDB-MRPHLNO-090106-2, ZFIN:ZDB-MRPHLNO-090106-4 PMID:18753621; IMP PMID:18753621
- atp6v0ca (ATPase H+ transporting V0 subunit ca): acts upstream of or within, IMP PMID:18356958
- foxc1b (forkhead box C1b): acts upstream of or within, IGI with ZFIN:ZDB-GENO-190829-12, ZFIN:ZDB-MRPHLNO-061111-2 PMID:30684501
- foxc1a (forkhead box C1a): acts upstream of or within, IGI with ZFIN:ZDB-GENO-190829-12, ZFIN:ZDB-MRPHLNO-061111-2 PMID:30684501

Identifier: GO:0060059
Parent terms: is a embryonic morphogenesis; part of retina morphogenesis in camera-type eye
